Cardiac cell, Embryonic heart
Mus musculus, CellMarker 2.0

Papers: CARMN Is an Evolutionarily Conserved Smooth Muscle Cell-Specific LncRNA That Maintains Contractile Phenotype by Binding Myocardin. Circulation 2021 (PMID 34694145)
Tissue: Embryonic heart
Condition: normal

Marker genes (1):
- Tnnt2 (troponin T2, cardiac): experiment (PMID 34694145)
